microRNA set: Rcan1
Species: Rattus norvegicus
Database: miEAA, miRTarBase mature

microRNAs (1):
- rno-miR-290
